Organism: Rattus norvegicus
Source: Alliance of Genome Resources disease annotations
Evidence codes: IEA electronic annotation

Associated genes (1):
- Dnajb2 (DnaJ heat shock protein family (Hsp40) member B2): implicated via orthology, IEA based on DNAJB2 (Hsa)

Disease: autosomal recessive distal hereditary motor neuronopathy 5
An autosomal recessive distal hereditary motor neuronopathy characterized by young adult onset of slowly progressive distal muscle weakness and atrophy resulting in gait impairment and loss of reflexes that has material basis in homozygous or compound heterozygous mutation in DNAJB2 on 2q35.
Identifier: DOID:0111214
Synonyms: autosomal recessive distal hereditary motor neuropathy 5; autosomal recessive distal spinal muscular atrophy 5; autosomal recessive distal spinal muscular atrophy type 5; distal spinal muscular atrophy type 5; DSMA5; HMNR5
Parent terms: is a autosomal recessive distal hereditary motor neuronopathy
